regulation of Purkinje myocyte action potential (GO:0098906)
Homo sapiens, miEAA, GO Annotations indirect mature

microRNAs (13):
- hsa-miR-1262
- hsa-miR-6736-5p
- hsa-miR-26b-5p
- hsa-miR-6760-5p
- hsa-miR-6842-3p
- hsa-miR-5787
- hsa-miR-4505
- hsa-miR-4430
- hsa-miR-5589-5p
- hsa-miR-4701-3p
- hsa-miR-3652
- hsa-miR-889-5p
- hsa-miR-6776-5p
